Organism: Drosophila melanogaster
Source: Alliance of Genome Resources curated wild-type expression

Genes expressed here (4):
- ct (cut): (embryonic stage, in situ reporter) PMID:7789769; (larval stage, in situ reporter) PMID:7789769
- dlp (dally-like): (embryonic stage 16, protein expression) PMID:15043815
- Fas2 (Fasciclin 2): (embryonic stage 17, immunohistochemistry) PMID:15043815
- Sdc (Syndecan): (embryonic stage 16, protein expression) PMID:15043815

Further genes annotated to more specific terms (68):
- Abi (Abelson interacting protein)
- alphaTub67C (alpha-Tubulin at 67C)
- alphaTub84D (alpha-Tubulin at 84D)
- amn (amnesiac)
- ap (apterous)
- Apc (APC-like)
- Appl (beta amyloid protein precursor-like)
- arm (armadillo)
- bchs (blue cheese)
- bif (bifocal)
- bon (bonus)
- CadN (Cadherin-N)
- ChAT (Choline acetyltransferase)
- Con (Connectin)
- Cyfip (Cytoplasmic FMR1 interacting protein)
- Dg (Dystroglycan)
- dlg1 (discs large 1)
- Eaat2 (Excitatory amino acid transporter 2)
- ena (enabled)
- Eph (Eph receptor tyrosine kinase)
- esg (escargot)
- esn (espinas)
- fog (folded gastrulation)
- fra (frazzled)
- Gprk2 (G protein-coupled receptor kinase 2)
- Hel89B (Helicase 89B)
- Hem (HEM-protein)
- HSPC300 (Haematopoietic stem/progenitor cell protein 300)
- htl (heartless)
- jeb (jelly belly)
- l(2)gl (lethal (2) giant larvae)
- Lar (Leukocyte-antigen-related-like)
- Lk6 (Lk6 kinase)
- lncRNA:sphinx (long non-coding RNA:sphinx)
- Map85
- Mmp2 (Matrix metalloproteinase 2)
- Myo31DF (Myosin 31DF)
- NaCP60E (Na channel protein 60E)
- nolo (no long nerve cord)
- nrv1 (nervana 1)
- nrv2 (nervana 2)
- Nrx-1 (Neurexin 1)
- Pak (p21-activated kinase)
- per (period)
- plx (pollux)
- Ptp10D (Protein tyrosine phosphatase 10D)
- Ptp99A (Protein tyrosine phosphatase 99A)
- RNaseZ (Ribonuclease Z)
- Rnp4F (RNA-binding protein 4F)
- robo1 (roundabout 1)
- Sac1 (Sac1 phosphatase)
- SCAR (SCAR)
- scrib (scribble)
- Sema1a (Semaphorin 1a)
- SLC22A (SLC22A family member)
- sli (slit)
- sNPF (short neuropeptide F precursor)
- spg (sponge)
- Src42A (Src oncogene at 42A)
- Syx1A (Syntaxin 1A)
- Ten-a (Tenascin accessory)
- Ten-m (Tenascin major)
- trio (trio)
- trx (trithorax)
- Ugt36D1 (UDP-glycosyltransferase family 36 member D1)
- Unc-76 (Uncoordinated 76)
- uzip (unzipped)
- Wnt5 (Wnt oncogene analog 5)

Structure: fascicle
A tract of the central nervous system that does not cross the midline.
Identifier: FBbt:00007426
Synonyms: ipsilateral tract
Parent terms: is a tract
Child terms with annotated genes: antennal lobe tract (9); connective (61); adult anterior optic tract (3)
